# DEPRENYL

Organism: Homo sapiens
Source: Probes & Drugs

Targets (6):
- KDM4E (lysine demethylase 4E): biochemical pActivity 4.4
- HTR2A (5-hydroxytryptamine receptor 2A): biochemical pActivity 5.25
- CYP1A2 (cytochrome P450 family 1 subfamily A member 2): biochemical pActivity 4.9
- MAOA (monoamine oxidase A): biochemical pActivity 4.17; cellular pActivity 4.17
- MAOB (monoamine oxidase B): biochemical pActivity 7.64; cellular pActivity 7.72
- FTL (ferritin light chain): biochemical pActivity 4.53
